# DR1

Organism: Homo sapiens
Source: miEAA, NPInter mature

microRNAs (40):
hsa-miR-563 hsa-miR-181c-3p hsa-miR-30c-1-3p hsa-miR-543 hsa-miR-4262 hsa-miR-33b-3p hsa-miR-1275 hsa-miR-30d-3p hsa-miR-181d-5p hsa-miR-9-3p hsa-miR-338-3p hsa-miR-545-3p hsa-miR-1284 hsa-miR-181b-5p hsa-miR-576-3p hsa-miR-300 hsa-miR-30b-3p hsa-miR-181a-3p hsa-miR-1263 hsa-miR-532-3p hsa-miR-489-3p hsa-miR-1283 hsa-miR-4263 hsa-miR-548p hsa-miR-105-3p
hsa-miR-384 hsa-miR-4271 hsa-miR-33a-3p hsa-miR-431-3p hsa-miR-548x-3p hsa-miR-4291 hsa-miR-30a-3p hsa-miR-150-3p hsa-miR-4325 hsa-miR-381-3p hsa-miR-302a-3p hsa-miR-30e-3p hsa-miR-1323 hsa-miR-320b hsa-miR-625-3p
